Nf2
Mus musculus, miEAA, miRTarBase mature

microRNAs (24):
- mmu-let-7a-5p
- mmu-let-7b-5p
- mmu-let-7c-5p
- mmu-let-7d-5p
- mmu-let-7e-5p
- mmu-let-7f-5p
- mmu-let-7g-5p
- mmu-let-7i-5p
- mmu-miR-1199-5p
- mmu-miR-138-5p
- mmu-miR-185-5p
- mmu-miR-1894-5p
- mmu-miR-1943-5p
- mmu-miR-1961
- mmu-miR-202-3p
- mmu-miR-3072-3p
- mmu-miR-344d-3p
- mmu-miR-344e-3p
- mmu-miR-3473a
- mmu-miR-3473c
- mmu-miR-410-3p
- mmu-miR-741-3p
- mmu-miR-882
- mmu-miR-98-5p
